T01G9.2
Caenorhabditis elegans, WormEnrichr library PPI Hubs BioGRID 2018

Set type: interaction partners of the named gene

Genes (9):
hum-1, F56C9.10, clec-63, D2063.1, eif-2Balpha, F10E9.3, gfm-1, ctsa-1.1, F20C5.6
